protein lipoylation
Arabidopsis thaliana, Gene Ontology annotations

The lipoylation of peptidyl-lysine to form peptidyl-N6-lipoyl-L-lysine.

Identifier: GO:0009249
Synonyms: peptidyl-lysine lipoylation; protein-lipoic acid cofactor linkage
Parent terms: is a peptidyl-lysine modification; is a protein maturation
Aspect: biological process
Evidence codes: IDA direct assay; IEA electronic annotation; IMP mutant phenotype

Genes annotated directly (2):
- GRX4 (glutaredoxin 4): acts upstream of or within, IMP PMID:33856472
- LIP2 (lipoyltransferase 2): involved in, IDA PMID:11427685; IEA

Genes annotated directly: involved in, IEA (4):
LIP1, AT4G31050, AT1G47578, AT5G08415
